Organism: Homo sapiens
Source: Enrichr library DisGeNET
Set type: genes associated with a disease
Resource: https://www.disgenet.org

Genes (9):
- ANKRD11 (ankyrin repeat domain 11)
- ARFGEF2 (ARF guanine nucleotide exchange factor 2)
- DCHS1 (dachsous cadherin-related 1)
- DHCR7 (7-dehydrocholesterol reductase)
- ERMARD (ER membrane associated RNA degradation)
- FAT4 (FAT atypical cadherin 4)
- FLNA (filamin A)
- FMR1 (fragile X messenger ribonucleoprotein 1)
- KAT6B (lysine acetyltransferase 6B)

Gene set: Periventricular gray matter heterotopia
